Organism: Xenopus tropicalis
Source: Alliance of Genome Resources disease annotations
Evidence codes: IEA electronic annotation

Associated genes (1):
- mrps7 (mitochondrial ribosomal protein S7): implicated via orthology, IEA based on MRPS7 (Hsa)

Disease: combined oxidative phosphorylation deficiency 34
A combined oxidative phosphorylation deficiency typically characterized by congenital sensorineural deafness, increased serum lactate, and hepatic and renal dysfunction that has material basis in homozygous or compound heterozygous mutation in the MRPS7 gene on chromosome 17q25.1.
Identifier: DOID:0111497
Synonyms: COXPD34; MRPS7-related condition; syndromic sensorineural deafness due to combined oxidative phosphorylation defect; syndromic sensorineural deafness due to COXPD; syndromic sensorineural hearing loss due to COXPD
Parent terms: is a autosomal recessive disease; is a combined oxidative phosphorylation deficiency
